Set: Irregularly Shaped Pupil (MP:0001319)
Species: Mus musculus
Database: Enrichr library KOMP2 Mouse Phenotypes 2022
Set type: genes associated with a phenotype
Resource: https://www.mousephenotype.org/

Genes (32):
- Hsd17b4 (hydroxysteroid (17-beta) dehydrogenase 4)
- Slc20a2 (solute carrier family 20, member 2)
- Pus1 (pseudouridine synthase 1)
- Slc44a1 (solute carrier family 44, member 1)
- Pitx2 (paired-like homeodomain transcription factor 2)
- Ehmt1 (euchromatic histone methyltransferase 1)
- Usp50 (ubiquitin specific peptidase 50)
- Hsf4 (heat shock transcription factor 4)
- Col18a1 (collagen, type XVIII, alpha 1)
- Ppat (phosphoribosyl pyrophosphate amidotransferase)
- R3hcc1l (R3H domain and coiled-coil containing 1 like)
- Nxn (nucleoredoxin)
- Bmpr1b (bone morphogenetic protein receptor, type 1B)
- Ppp2r5c (protein phosphatase 2, regulatory subunit B', gamma)
- Pkig (protein kinase inhibitor, gamma)
- Kdm8 (lysine (K)-specific demethylase 8)
- Sox2 (SRY (sex determining region Y)-box 2)
- Adamtsl4 (ADAMTS-like 4)
- Igsf9b (immunoglobulin superfamily, member 9B)
- Eps15l1 (EGFR pathway substrate 15-like 1)
- U2af1 (U2 small nuclear ribonucleoprotein auxiliary factor (U2AF) 1)
- Ubl7 (ubiquitin-like 7 (bone marrow stromal cell-derived))
- Trpm7 (transient receptor potential cation channel, subfamily M, member 7)
- Sema3e (sema domain, immunoglobulin domain (Ig), short basic domain, secreted, (semaphorin) 3E)
- Med12l (mediator complex subunit 12-like)
- Diaph3 (diaphanous related formin 3)
- Wnt2b (wingless-type MMTV integration siteWNT)
- Ncald (neurocalcin delta)
- Ppfia3 (protein tyrosine phosphatase, receptor type, f polypeptide (PTPRF), interacting protein (liprin), alpha 3)
- Podn (podocan)
- Col4a3 (collagen, type IV, alpha 3)
- Plekha5 (pleckstrin homology domain containing A5)
